# DNA strand invasion

Organism: Xenopus tropicalis
Source: Gene Ontology annotations
Aspect: biological process
Evidence codes: IBA biological aspect of ancestor

The process in which the nucleoprotein complex (composed of the broken single-strand DNA and the recombinase) searches and identifies a region of homology in intact duplex DNA. The broken single-strand DNA displaces the like strand and forms Watson-Crick base pairs with its complement, forming a duplex in which each strand is from one of the two recombining DNA molecules.

Genes annotated directly: involved in, IBA (4):
- rad51d (RAD51 paralog D)
- xrcc2 (DNA repair protein XRCC2-like)
- rad51 (RAD51 recombinase)
- dmc1 (DNA meiotic recombinase 1)

Further genes annotated to more specific terms (1):
- psmc3ip (PSMC3 interacting protein)

Identifier: GO:0042148
Synonyms: Rad51-mediated strand invasion; strand invasion
Parent terms: is a DNA metabolic process; part of DNA recombination
Child terms with annotated genes: meiotic strand invasion (1)
